# sex chromosome

Organism: Mus musculus
Source: Gene Ontology annotations
Aspect: cellular component
Evidence codes: IDA direct assay

A chromosome involved in sex determination.

Genes annotated directly (2):
- Smc5 (structural maintenance of chromosomes 5): located in, IDA PMID:11408570
- Smc6 (structural maintenance of chromosomes 6): located in, IDA PMID:11408570

Further genes annotated to more specific terms (39):
1700013H16Rik, Atr, Birc2, Brca1, Cdk2, Daxx, Dmrtc2, Dnmt3a, Eed, Esco2, H2ax, Hnrnpu, Hsf5, Lrif1, Macroh2a1, Macroh2a2, Mael, Pbx4, Pcgf2, Pcgf3, Pcgf5, Phc1, Plk4, Rad18, Ring1,
Rnf2, Scml2, Sin3b, Slx, Smarcb1, Smarcc1, Smchd1, Spdya, Sumo1, Suz12, Ube2a, Ube2b, Usp7, Zcwpw1

Identifier: GO:0000803
Parent terms: is a chromosome
Child terms with annotated genes: X chromosome (8); Y chromosome (2); sex chromatin (6); XY body (26); inactive sex chromosome (1)
